L-asparagine transmembrane transporter activity
Bos taurus, Gene Ontology annotations

Enables the transfer of L-asparagine from one side of a membrane to the other. L-asparagine is the L-enantiomer of alpha-aminosuccinamic acid.

Identifier: GO:0015182
Parent terms: is a neutral L-amino acid transmembrane transporter activity; is a L-amino acid transmembrane transporter activity
Child terms with annotated genes: L-asparagine, sodium:proton antiporter activity (1); L-asparagine:sodium symporter activity (3)
Aspect: molecular function
Evidence codes: IBA biological aspect of ancestor; IEA electronic annotation

Genes annotated directly (3):
- SLC38A3 (solute carrier family 38 member 3): enables, IBA
- SLC38A7 (solute carrier family 38 member 7): enables, IBA
- SLC38A9 (solute carrier family 38 member 9): enables, IEA

Further genes annotated to more specific terms (3):
- SLC38A2 (solute carrier family 38 member 2)
- SLC38A5 (solute carrier family 38 member 5)
- SLC6A15 (solute carrier family 6 member 15)
